Gene set: Brain - Anterior Cingulate Cortex (BA24) Male 50-59
Species: Homo sapiens
Database: Enrichr library GTEx Tissues V8 2023
Set type: genes expressed above or below average in a tissue or tissue sample
Resource: https://gtexportal.org/home/

Up-regulated or higher (100):
NANOS3, GRIN3A, C1QL3, STUM, WSB2, C2CD4C, PNMA6A, CABP1, LIMK1, DGKZ, RAPGEF4, FBXO41, SHC3, APC, ADGRA1, SERPINI1, PTER, EIF4E1B, MPPED1, PALM, PACSIN1, SULT4A1, OLFM1, SHANK1, CCK,
GAP43, MAP2, FAM163B, NPM2, SLC39A12, ADGRB1, CREG2, GALNT8, HSD11B1L, TBR1, TTC9B, MAPK8IP2, TSPOAP1, DLX1, PRKAR1B, CTNNA2, GABRA3, KCNC2, SMIM10L2A, BRSK1, NCAN, CA11, ASIC2, OSTN, CAMK2N1,
SLC17A7, KCNAB2, FXYD7, MCF2L2, LHX2, TAGLN3, DEAF1, CASKIN1, ELFN2, RNF182, RAB6B, CTNND2, STX1A, LMO4, BTBD2, LINGO1, RUNDC3A, FEZF2, MAP1A, DPF1, SYN2, SYN1, NCS1, DOK6, SOHLH1,
ARHGDIG, TFPT, KIF5A, SNPH, CSPG5, PHF24, JPH3, LRFN2, SNCB, SMIM10L2B, NRG3, NSMF, CAMK2A, KCNN1, DRD5, MAP3K10, SFXN5, FAM81A, ENC1, RNF208, CEND1, CLEC2L, IDS, MEIS3, NPTXR
